# UMBELLIFERONE

Organism: Homo sapiens
Source: Probes & Drugs

Targets (18):
- NTBBF1.1: biochemical pActivity 6.12
- AKR1B1 (aldo-keto reductase family 1 member B): biochemical pActivity 4.64
- CA12 (carbonic anhydrase 12): biochemical pActivity 6.12
- ALDH1A1 (aldehyde dehydrogenase 1 family member A1): biochemical pActivity 4.55
- CASP7 (caspase 7): biochemical pActivity 4.8
- HSD17B10 (hydroxysteroid 17-beta dehydrogenase 10): biochemical pActivity 4.6
- CASP1 (caspase 1): biochemical pActivity 4.7
- CA1 (carbonic anhydrase 1): biochemical pActivity 4.23
- GLA (galactosidase alpha): biochemical pActivity 4.45
- HPGD (15-hydroxyprostaglandin dehydrogenase): biochemical pActivity 4.55
- MCL1 (MCL1 apoptosis regulator, BCL2 family member): biochemical pActivity 5.05
- OLR1 (oxidized low density lipoprotein receptor 1): biochemical pActivity 4.37
- KDM4E (lysine demethylase 4E): biochemical pActivity 4.85
- ERAP1 (endoplasmic reticulum aminopeptidase 1): biochemical pActivity 4.92
- MEN1 (menin 1): biochemical pActivity 4.4
- GAA (alpha glucosidase): biochemical pActivity 4.5
- KMT2A (lysine methyltransferase 2A): biochemical pActivity 4.4
- CA9 (carbonic anhydrase 9): biochemical pActivity 6.32
